GO term: carbohydrate transmembrane transport
Species: Homo sapiens
Database: Gene Ontology annotations
Description: The process in which a carbohydrate is transported across a membrane.
Identifier: GO:0034219
Synonyms: carbohydrate membrane transport; transmembrane carbohydrate transport
Parent terms: is a carbohydrate transport; is a transmembrane transport
Child terms with annotated genes: monosaccharide transmembrane transport (40); glycerol transmembrane transport (8); mannitol transmembrane transport (1); gluconate transmembrane transport (1); carbohydrate import across plasma membrane (23)
Aspect: biological process
Evidence codes: IEA electronic annotation

Genes annotated directly: involved in, IEA (4):
A0ABB0MV19, SLC17A5, SLC5A11, TMEM144

Further genes annotated to more specific terms (48):
- AQP11 (aquaporin 11)
- SLC45A2 (solute carrier family 45 member 2)
- AQP1 (aquaporin 1 (Colton blood group))
- ACACB (acetyl-CoA carboxylase beta)
- SLC27A4 (solute carrier family 27 member 4)
- PPARD (peroxisome proliferator activated receptor delta)
- SLC2A12 (solute carrier family 2 member 12)
- AQP10 (aquaporin 10)
- AQP2 (aquaporin 2)
- SLC5A10 (solute carrier family 5 member 10)
- SLC60A2 (solute carrier family 60 member 2)
- SLC5A4 (solute carrier family 5 member 4)
- SLC50A1 (solute carrier family 50 member 1)
- DHRS7C (dehydrogenase/reductase 7C)
- SLC27A1 (solute carrier family 27 member 1)
- TRARG1 (trafficking regulator of GLUT4 (SLC2A4) 1 (gene/pseudogene))
- AQP7B (aquaporin 7B)
- SLC2A14 (solute carrier family 2 member 14)
- SLC5A3 (solute carrier family 5 member 3)
- SLC2A3 (solute carrier family 2 member 3)
- SLC45A1 (solute carrier family 45 member 1)
- SLC2A6 (solute carrier family 2 member 6)
- SLC2A7 (solute carrier family 2 member 7)
- SLC26A5 (solute carrier family 26 member 5)
- SLC2A8 (solute carrier family 2 member 8)
- SLC2A1 (solute carrier family 2 member 1)
- RAB4B (RAB4B, member RAS oncogene family)
- SLC2A5 (solute carrier family 2 member 5)
- SLC2A4 (solute carrier family 2 member 4)
- AQP3 (aquaporin 3 (Gill blood group))
- SLC26A6 (solute carrier family 26 member 6)
- SLC45A3 (solute carrier family 45 member 3)
- SLC26A7 (solute carrier family 26 member 7)
- SLC2A2 (solute carrier family 2 member 2)
- SLC5A9 (solute carrier family 5 member 9)
- HNF1A (HNF1 homeobox A)
- SLC23A1 (solute carrier family 23 member 1)
- SLC23A2 (solute carrier family 23 member 2)
- ZDHHC7 (zDHHC palmitoyltransferase 7)
- PPBP (pro-platelet basic protein)
- AQP7 (aquaporin 7)
- SLC2A11 (solute carrier family 2 member 11)
- SLC5A2 (solute carrier family 5 member 2)
- SLC2A9 (solute carrier family 2 member 9)
- SLC2A10 (solute carrier family 2 member 10)
- SLC5A1 (solute carrier family 5 member 1)
- AQP9 (aquaporin 9)
- PDZK1IP1 (PDZK1 interacting protein 1)
